# alprostadil

Organism: Mus musculus
Source: DrugCentral

Targets (5):
- Ptger4 (prostaglandin E receptor 4 (subtype EP4)): pKi 8.51; gpcr
- Ptger1 (prostaglandin E receptor 1 (subtype EP1)): pKi 8.22; gpcr
- Ptger3 (prostaglandin E receptor 3 (subtype EP3)): pKi 8.3; gpcr
- Ptger2 (prostaglandin E receptor 2 (subtype EP2)): pKi 7.66; gpcr
- Ptgir (prostaglandin I receptor (IP)): agonist; pKi 7.5; gpcr
